Organism: Homo sapiens
Source: miEAA, Cellular miRNAome Highly expressed mature

microRNAs (10):
hsa-let-7a-5p, hsa-let-7f-5p, hsa-miR-100-5p, hsa-miR-127-3p, hsa-miR-143-3p, hsa-miR-21-5p, hsa-miR-22-3p, hsa-miR-26a-5p, hsa-miR-30a-5p, hsa-miR-92a-3p

microRNA set: Highly expressed in Pericyte brain
